Organism: Candida tropicalis MYA-3404
Source: Gene Ontology annotations
Aspect: molecular function
Evidence codes: IEA electronic annotation

Genes annotated directly (1):
- FBA1 (fructose-bisphosphate aldolase): enables, IEA

Further genes annotated to more specific terms (3):
- CTRG_03338 (threonine aldolase family protein)
- FOL1 (trifunctional dihydropteroate synthetase/dihydrohydroxymethylpterin pyrophosphokinase/dihydroneopterin aldolase)
- CTRG_00533 (threonine aldolase)

GO term: aldehyde-lyase activity
Catalysis of the cleavage of a C-C bond in a molecule containing a hydroxyl group and a carbonyl group to form two smaller molecules, each being an aldehyde or a ketone.
Identifier: GO:0016832
Parent terms: is a carbon-carbon lyase activity
Child terms with annotated genes: dihydroneopterin aldolase activity (1); fructose-bisphosphate aldolase activity (1); threonine aldolase activity (2)
